Organism: Mus musculus
Source: DIANA-TarBase v9

Targets supported by HITS-CLIP (1):
Brms1l

microRNA: mmu-miR-466l-3p
